tRNA binding (GO:0000049)
Saccharomyces cerevisiae, YeastEnrichr library GO Molecular Function 2018

Set type: genes annotated to a Gene Ontology molecular function

Genes (24):
- ELP6 (Elongator subunit ELP6)
- NAB2 (mRNA-binding protein NAB2)
- TRM9 (tRNA (carboxymethyluridine(34)-5-O)-methyltransferase)
- GCD11 (translation initiation factor eIF2 subunit gamma)
- RQC2 (Rqc2p)
- IKI3 (Elongator subunit IKI3)
- ARC1 (Arc1p)
- NCS6 (Ncs6p)
- IFM1 (translation initiation factor 2)
- SSA2 (Hsp70 family chaperone SSA2)
- UTP8 (Utp8p)
- YGR054W (translation initiation factor 2A)
- NCL1 (tRNA (cytosine-C5-)-methyltransferase)
- IKI1 (Elongator subunit IKI1)
- GCN2 (serine/threonine-protein kinase GCN2)
- SSA1 (Hsp70 family ATPase SSA1)
- CEX1 (COPI-interacting protein CEX1)
- SUA5 (threonylcarbamoyladenylate synthase)
- KRE33 (ribosome biosynthesis protein KRE33)
- MOD5 (tRNA dimethylallyltransferase)
- ELP4 (Elongator subunit ELP4)
- LOS1 (Ran GTPase-binding protein LOS1)
- LHP1 (tRNA maturation protein LHP1)
- DIS3 (exosome catalytic subunit DIS3)
